abnormal late endosome to vacuole transport
Schizosaccharomyces pombe, PomBase single-locus phenotype annotations

A transport phenotype observed in the vegetative growth phase of the life cycle in which late endosome to vacuole transport is abnormal.

Identifier: FYPO:0000171
Synonyms: abnormal late endosome to vacuole transport during vegetative growth
Parent terms: is a abnormal vesicle-mediated transport during vegetative growth; is a abnormal vacuolar transport during vegetative growth
Child terms with annotated genes: abnormal protein targeting via MVB pathway (1)

Genes whose perturbation gives this phenotype (1):
- ent3 (ENTH/VHS domain-containing protein Ent3): ent3delta (deletion, microscopy) PMID:31341193

Further genes annotated to more specific terms (1):
- gga22 (adaptin)
